Relations of Homo sapiens CD5 in curated interaction databases, through Pathway Commons

CD5 interacts with AP2M1 (IntAct) [PMID 14707061]; ARL10 (BioGRID) [PMID 35844135]; CAMK2D (HPRD) [PMID 9692886]; CBL (BioGRID/HPRD) [PMID 9603468, 23376399]; CD2 (BioGRID/HPRD) [PMID 10510361]; CD247 (HPRD) [PMID 1385158]; CD4 (HPRD) [PMID 7539755]; CD6 (BioGRID/HPRD) [PMID 12473675]; CD72 (IntAct/BioGRID/HPRD) [PMID 1711157]; CD79A (HPRD) [PMID 7512031]; CD79B (HPRD) [PMID 7512031]; CSNK2A1 (BioGRID/HPRD) [PMID 9834084, 11123317]; DYNLT3 (HPRD) [PMID 9692886]; FYN (BioGRID/HPRD) [PMID 11298344, 21757751]; HNRNPU (DIP/HPRD) [PMID 9079809]; ID1 (BioGRID) [PMID 11123317]; IDE (BioGRID) [PMID 33961781]; LCK (DIP/BioGRID/HPRD) [PMID 7513045, 21757751]; MRPL58 (BioGRID) [PMID 11123317]; PIK3C3 (DIP) [PMID 9079809]; PIK3R1 (IntAct/HPRD) [PMID 9079809]; PPP1R7 (BioGRID) [PMID 33961781]; PRKCA (HPRD) [PMID 11123317]; PRKCB (HPRD) [PMID 11123317]; PRKCG (HPRD) [PMID 11123317].
CD5 interacts with PTPN6 (BioGRID/HPRD) [PMID 10082557, 10540344]; RASA1 (IntAct/BioGRID/HPRD) [PMID 9603468]; SPR (BioGRID) [PMID 33961781]; USP11 (BioGRID) [PMID 36490346]; VAV1 (BioGRID) [PMID 23376399]; ZAP70 (BioGRID/HPRD) [PMID 9378960]; ZER1 (BioGRID) [PMID 33961781].